# arginine N-methyltransferase activity

Organism: Rattus norvegicus
Source: Gene Ontology annotations
Aspect: molecular function
Evidence codes: ISO sequence orthology

Enables the transfer of a methyl group from S-adenosyl-L-methionine to an amino group of an arginine residue.

Genes annotated directly (1):
- Prmt1 (protein arginine methyltransferase 1): enables, ISO

Further genes annotated to more specific terms (12):
- Prmt7 (protein arginine methyltransferase 7)
- Prmt9 (protein arginine methyltransferase 9)
- Ndufaf7 (NADH:ubiquinone oxidoreductase complex assembly factor 7)
- Carm1 (coactivator-associated arginine methyltransferase 1)
- Prmt6 (protein arginine methyltransferase 6)
- Prmt8 (protein arginine methyltransferase 8)
- Prmt3 (protein arginine methyltransferase 3)
- Mettl23 (methyltransferase 23, arginine)
- Prmt2 (protein arginine methyltransferase 2)
- Fbxo11 (F-box protein 11)
- Prmt5 (protein arginine methyltransferase 5)
- Prmt1l1 (protein arginine methyltransferase 1 like 1)

Identifier: GO:0016273
Parent terms: is a N-methyltransferase activity; is a S-adenosylmethionine-dependent methyltransferase activity
Child terms with annotated genes: protein-arginine N-methyltransferase activity (13)
